# positive regulation of cell growth

Organism: Sus scrofa
Source: Gene Ontology annotations
Aspect: biological process
Evidence codes: IBA biological aspect of ancestor; IEA electronic annotation; ISS sequence or structural similarity

Any process that activates or increases the frequency, rate, extent or direction of cell growth.

Genes annotated directly (5):
- RHOA (ras homolog family member A): involved in, ISS
- HYAL1 (hyaluronidase 1): involved in, IEA; ISS
- RPTOR (regulatory associated protein of MTOR complex 1): involved in, IBA; IEA
- TGFB2 (transforming growth factor beta 2): involved in, ISS
- SLC44A4 (solute carrier family 44 member 4): involved in, ISS

Genes annotated directly: involved in, IEA (38):
KLHL22, TGFBR1, EIF4G1, ERBB2, BRAT1, DDX49, SPHK1, EXOSC9, PSMD10, SFRP1, H3-3A, INO80, CXCL16, ZNF639, CDKN2AIP, DDX3X, PABIR1, EIF4G2, NCBP1, SUPV3L1, TAF9B, SFRP2, ADAM17, ADAM10, YAP1,
EXOSC2, DERL2, CEP43, ZDHHC18, SLC25A33, HDGFL2, MMP14, LGI1, CDC42, KRT17, EXOSC4, TRIM32, ARMC12

Further genes annotated to more specific terms (30):
- CDH2 (cadherin 2)
- CPNE6 (copine 6)
- CPNE9 (copine family member 9)
- DSCAM (DS cell adhesion molecule)
- EDN1 (endothelin 1)
- EFNA5 (ephrin A5)
- GOLGA4 (golgin A4)
- ISLR (immunoglobulin superfamily containing leucine rich repeat)
- ISLR2 (immunoglobulin superfamily containing leucine rich repeat 2)
- JUP (junction plakoglobin)
- MAP3K13 (mitogen-activated protein kinase kinase kinase 13)
- MUL1 (mitochondrial E3 ubiquitin protein ligase 1)
- NEDD4L (NEDD4 like E3 ubiquitin protein ligase)
- NRP1 (neuropilin 1)
- NTN1 (netrin 1)
- PLAA (phospholipase A2 activating protein)
- POU4F2 (POU class 4 homeobox 2)
- RASAL1 (RAS protein activator like 1)
- RIMS1 (regulating synaptic membrane exocytosis 1)
- SEMA4D (semaphorin 4D)
- SEMA7A (semaphorin 7A)
- SMAD7 (SMAD family member 7)
- SYT1 (synaptotagmin 1)
- SYT2 (synaptotagmin 2)
- SYT3 (synaptotagmin 3)
- SYT4 (synaptotagmin 4)
- TWF2 (twinfilin actin binding protein 2)
- VEGFA (vascular endothelial growth factor A)
- VIM (vimentin)
- ZFYVE27 (zinc finger FYVE-type containing 27)

Identifier: GO:0030307
Synonyms: up regulation of cell growth; up-regulation of cell growth; upregulation of cell growth
Parent terms: is a regulation of cell growth; is a positive regulation of growth; is a positive regulation of cellular process
Regulates: positively regulates cell growth
Child terms with annotated genes: positive regulation of axon extension (15); positive regulation of collateral sprouting (2); positive regulation of cell growth involved in cardiac muscle cell development (1); positive regulation of chondrocyte hypertrophy (1); positive regulation of dendrite extension (11)
